# neovascular glaucoma

Organism: Homo sapiens
Source: Harmonizome dataset DISEASES Text-mining Gene-Disease Association Evidence Scores
Set type: disease
Association: gene-disease associations from automated text-mining of biomedical literature
Measurement: association by text-mining

Genes (39):
- VEGFA (vascular endothelial growth factor A)
- SLC6A1 (solute carrier family 6 member 1)
- CNTFR (ciliary neurotrophic factor receptor)
- GIPC1 (GIPC PDZ domain containing family member 1)
- PLAT (plasminogen activator, tissue type)
- AQP7 (aquaporin 7)
- TGFB2 (transforming growth factor beta 2)
- PEX19 (peroxisomal biogenesis factor 19)
- CACNA1B (calcium voltage-gated channel subunit alpha1 B)
- PDSS1 (decaprenyl diphosphate synthase subunit 1)
- NOVA2 (NOVA alternative splicing regulator 2)
- AQP5 (aquaporin 5)
- TTR (transthyretin)
- APEH (acylaminoacyl-peptide hydrolase)
- AQP3 (aquaporin 3 (Gill blood group))
- NF1 (neurofibromin 1)
- COL4A3 (collagen type IV alpha 3 chain)
- SERPINB3 (serpin family B member 3)
- NRP1 (neuropilin 1)
- SSTR2 (somatostatin receptor 2)
- AXL (AXL receptor tyrosine kinase)
- HLA-DMA (major histocompatibility complex, class II, DM alpha)
- OPTN (optineurin)
- COX5A (cytochrome c oxidase subunit 5A)
- DCXR (dicarbonyl and L-xylulose reductase)
- PNP (purine nucleoside phosphorylase)
- FGF2 (fibroblast growth factor 2)
- MYOC (myocilin)
- ANGPT1 (angiopoietin 1)
- CD6 (CD6 molecule)
- DLL1 (delta like canonical Notch ligand 1)
- TYMP (thymidine phosphorylase)
- MKI67 (marker of proliferation Ki-67)
- ENO2 (enolase 2)
- NGFR (nerve growth factor receptor)
- COL18A1 (collagen type XVIII alpha 1 chain)
- NKX2-1 (NK2 homeobox 1)
- ADM (adrenomedullin)
- PCNA (proliferating cell nuclear antigen)
